organism oxidative stress resistant
Caenorhabditis elegans, WormBase phenotype annotations

Animals fail to respond to the levels of reactive oxygen species that elicit a response in control animals.

Identifier: WBPhenotype:0001663
Parent terms: is a organism oxidative stress response variant

Genes whose perturbation gives this phenotype (90):
- aak-1 (5'-AMP-activated protein kinase catalytic subunit alpha-1): (RNAi) WBPaper00033114
- aka-1 (FYVE-type domain-containing protein): (RNAi) WBPaper00035211
- alh-1 (Aldehyde dehydrogenase domain-containing protein;aldehyde dehydrogenase (NAD(+))): (RNAi) WBPaper00036765
- ari-2 (putative E3 ubiquitin-protein ligase ariadne-2): (RNAi) WBPaper00035211
- C03H5.3 (SRF-dependent transcription regulation-associated protein): (RNAi) WBPaper00035211
- C48B6.2 (U3 small nucleolar ribonucleoprotein imp3): (RNAi) WBPaper00036765
- cct-2 (T-complex protein 1 subunit beta): (RNAi) WBPaper00036765
- ced-10 (Ras-related protein ced-10): (allele) WBPaper00053620
- ced-6 (Cell death protein 6): (allele) WBPaper00053620
- cif-1 (COP9/Signalosome and eIF3 complex-shared subunit 1): (RNAi) WBPaper00036765
- clk-2 (Telomere length regulation protein clk-2): (allele) WBPaper00036073
- csn-1 (COP9 signalosome complex subunit 1): (RNAi) WBPaper00036765
- csn-2 (COP9 signalosome complex subunit 2): (RNAi) WBPaper00036765
- csn-3 (COP9 signalosome complex subunit 3): (RNAi) WBPaper00036765
- csn-4 (COP9 signalosome complex subunit 4): (RNAi) WBPaper00036765
- csn-5 (COP9 signalosome complex subunit 5): (RNAi) WBPaper00036765
- csn-6 (COP9 signalosome complex subunit 6): (RNAi) WBPaper00036765
- cyn-13 (Peptidyl-prolyl cis-trans isomerase;Peptidyl-prolyl cis-trans isomerase E): (RNAi) WBPaper00036765
- cyp-35C1 (CYtochrome P450 family): (RNAi) WBPaper00035211
- daf-16 (Forkhead box protein O): (allele) WBPaper00041295
- daf-2 (Insulin-like receptor subunit beta;Protein kinase domain-containing protein;receptor protein-tyrosine kinase): (allele) WBPaper00040914; (RNAi) WBPaper00040914
- daf-3 (Smad protein daf-3): (RNAi) WBPaper00033114
- daf-4 (Cell surface receptor daf-4;Serine/threonine-protein kinase receptor;receptor protein serine/threonine kinase): (RNAi) WBPaper00033114
- ddl-1 (WASH complex subunit homolog 3): (RNAi) WBPaper00040689
- ddl-2 (WASH complex subunit homolog 1): (RNAi) WBPaper00040689
- dro-1 (Protein Dr1): (RNAi) WBPaper00035211
- eak-7 (MTOR-associated protein MEAK7): (allele) WBPaper00036472
- ech-6 (putative enoyl-CoA hydratase, mitochondrial): (RNAi) WBPaper00036765
- eef-1A.1 (Elongation factor 1-alpha): (RNAi) WBPaper00039783
- eef-1A.2 (Elongation factor 1-alpha): (RNAi) WBPaper00039783
- eef-1B.1 (putative elongation factor 1-beta/1-delta 1): (RNAi) WBPaper00036765; (RNAi) WBPaper00039783
- eef-1G (putative elongation factor 1-gamma): (RNAi) WBPaper00039783
- eef-2 (Elongation factor 2): (RNAi) WBPaper00039783
- egl-9 (Hypoxia-inducible factor prolyl hydroxylase): (allele) WBPaper00035580
- eif-1 (SUI1 domain-containing protein): (RNAi) WBPaper00036765
- eif-1.A (Eukaryotic translation initiation factor 4C): (RNAi) WBPaper00036765
- ent-1 (Equilibrative nucleoside transporter 3): (RNAi) WBPaper00034757
- ent-5 (Equilibrative nucleoside transporter 1): (RNAi) WBPaper00035211
- F17C11.14 (ncRNA): (RNAi) WBPaper00039783
- F17C11.15 (ncRNA): (RNAi) WBPaper00039783
- F30A10.9 (PIN domain-containing protein): (RNAi) WBPaper00036765
- F53H1.3 (UDENN domain-containing protein): (RNAi) WBPaper00035211
- fah-1 (Fumarylacetoacetase): (RNAi) WBPaper00036765
- ftn-1 (Ferritin): (RNAi) WBPaper00042178
- gclm-1 (GCS light chain): (RNAi) WBPaper00036765
- hda-2 (Putative histone deacetylase 2): (RNAi) WBPaper00036765
- hif-1 (Hypoxia-inducible factor 1;PAS domain-containing protein): (allele) WBPaper00035580
- hsb-1 (Heat shock factor-binding protein 1): (allele) WBPaper00036472
- ife-1 (Eukaryotic translation initiation factor 4E-1;eIF-4F 25 kDa subunit): (RNAi) WBPaper00035211
- ife-2 (Eukaryotic translation initiation factor 4E-2): (RNAi) WBPaper00036765
- ifg-1 (MIF4G domain-containing protein): (RNAi) WBPaper00036765
- impt-1 (Protein IMPACT homolog): (allele) WBPaper00050240; (RNAi) WBPaper00050240
- lbp-6 (Fatty acid-binding protein homolog 6): (RNAi) WBPaper00035211
- let-502 (Rho-associated protein kinase let-502): (RNAi) WBPaper00035211
- let-60 (Ras protein let-60): (RNAi) WBPaper00033114
- let-765 (Protein strawberry notch homolog): (RNAi) WBPaper00036765
- M01E5.4 (uncharacterized protein): (RNAi) WBPaper00036765
- mce-1 (Methylmalonyl-CoA epimerase, mitochondrial): (allele) WBPaper00025019
- mct-6 (Major facilitator superfamily (MFS) profile domain-containing protein): (RNAi) WBPaper00036765
- mir-34 (ncRNA): (allele) WBPaper00040404
- natc-1 (Protein MAK10 homolog): (allele) WBPaper00045887
- nfu-1 (NFU1 iron-sulfur cluster scaffold homolog, mitochondrial): (allele) WBPaper00061852
- ntfc-1 (Cytosolic purine 5'-nucleotidase): (RNAi) WBPaper00036765
- pdcd-2 (MYND-type domain-containing protein): (RNAi) WBPaper00036765
- phb-1 (Mitochondrial prohibitin complex protein 1): (RNAi) WBPaper00035277
- phb-2 (Mitochondrial prohibitin complex protein 2): (RNAi) WBPaper00035277
- pigb-1 (Mannosyltransferase): (RNAi) WBPaper00036765
- R07E5.19 (Vacuolar ATPase assembly integral membrane protein VMA21 homolog): (RNAi) WBPaper00036765
- R13H8.3 (ncRNA): (allele) WBPaper00041295
- R13H8.5 (ncRNA): (allele) WBPaper00041295
- R13H8.6: (allele) WBPaper00041295
- rbpl-1 (E3 ubiquitin-protein ligase RBBP6): (RNAi) WBPaper00035211
- riok-1 (Serine/threonine-protein kinase RIO1): (RNAi) WBPaper00036765
- rpn-9 (26S proteasome non-ATPase regulatory subunit 13): (RNAi) WBPaper00036765
- rsks-1 (Ribosomal protein S6 kinase beta): (RNAi) WBPaper00036765
- sam-4 (BLOC-1-related complex subunit 5): (RNAi) WBPaper00040689
- sdhb-1 (Succinate dehydrogenase): (RNAi) WBPaper00042217
- skn-1 (BZIP domain-containing protein;Protein skinhead-1): (allele) WBPaper00053621
- stn-1 (Syntrophin-1): (RNAi) WBPaper00036765
- tif-1A (RNA polymerase I-specific transcription initiation factor tif-1A): (RNAi) WBPaper00036765
- tkt-1 (transketolase): (RNAi) WBPaper00036765
- tpi-1 (Triosephosphate isomerase): (RNAi) WBPaper00031350
- tra-1 (Sex-determining transformer protein 1): (allele) WBPaper00064354
- ttc-4 (Cns1/TTC4 wheel domain-containing protein): (RNAi) WBPaper00036765
- ubl-5 (Ubiquitin-like protein 5): (RNAi) WBPaper00035211
- vang-1 (Vang-like protein): (allele) WBPaper00040810
- vps-34 (Phosphatidylinositol 3-kinase catalytic subunit type 3): (RNAi) WBPaper00033114
- wdr-23 (DDB1- and CUL4-associated factor 11 homolog): (allele) WBPaper00053621; (RNAi) WBPaper00032980; (RNAi) WBPaper00036765
- Y116A8C.33 (WSN domain-containing protein;uncharacterized protein): (RNAi) WBPaper00036765
- Y59A8A.8 (SAM-dependent methyltransferase): (RNAi) WBPaper00036765
